# condensed chromosome (GO:0000793)

Organism: Homo sapiens
Source: miEAA, GO Annotations indirect mature

microRNAs (577):
hsa-let-7a-2-3p hsa-let-7a-3p hsa-let-7b-3p hsa-let-7b-5p hsa-let-7c-3p hsa-let-7e-5p hsa-let-7f-1-3p hsa-let-7g-3p hsa-let-7g-5p hsa-miR-1-3p hsa-miR-100-5p hsa-miR-101-3p hsa-miR-103a-3p hsa-miR-106a-3p hsa-miR-106a-5p hsa-miR-106b-5p hsa-miR-107 hsa-miR-1179 hsa-miR-1183 hsa-miR-1185-5p hsa-miR-1200 hsa-miR-1207-5p hsa-miR-122-3p hsa-miR-122-5p hsa-miR-1224-3p
hsa-miR-1228-3p hsa-miR-1229-3p hsa-miR-1236-3p hsa-miR-1237-3p hsa-miR-124-3p hsa-miR-1247-3p hsa-miR-1248 hsa-miR-1250-3p hsa-miR-1252-3p hsa-miR-125a-5p hsa-miR-125b-5p hsa-miR-1262 hsa-miR-127-5p hsa-miR-1271-3p hsa-miR-1273h-5p hsa-miR-1277-5p hsa-miR-128-3p hsa-miR-1281 hsa-miR-1283 hsa-miR-129-5p hsa-miR-1296-5p hsa-miR-1298-5p hsa-miR-1301-5p hsa-miR-1303 hsa-miR-1304-3p
hsa-miR-1307-3p hsa-miR-130a-3p hsa-miR-130a-5p hsa-miR-130b-3p hsa-miR-132-3p hsa-miR-1322 hsa-miR-135a-5p hsa-miR-135b-5p hsa-miR-139-5p hsa-miR-141-5p hsa-miR-142-3p hsa-miR-144-3p hsa-miR-1468-3p hsa-miR-148a-3p hsa-miR-148b-3p hsa-miR-149-3p hsa-miR-150-5p hsa-miR-151a-5p hsa-miR-153-3p hsa-miR-153-5p hsa-miR-155-5p hsa-miR-15a-5p hsa-miR-15b-5p hsa-miR-16-5p hsa-miR-17-5p
hsa-miR-181a-5p hsa-miR-181b-5p hsa-miR-181c-5p hsa-miR-181d-5p hsa-miR-183-3p hsa-miR-183-5p hsa-miR-186-3p hsa-miR-186-5p hsa-miR-187-5p hsa-miR-18a-3p hsa-miR-1909-3p hsa-miR-1909-5p hsa-miR-190a-3p hsa-miR-191-3p hsa-miR-1911-3p hsa-miR-1913 hsa-miR-1914-5p hsa-miR-1915-3p hsa-miR-192-5p hsa-miR-193a-3p hsa-miR-193b-3p hsa-miR-195-5p hsa-miR-197-3p hsa-miR-1976 hsa-miR-19b-3p
hsa-miR-200a-3p hsa-miR-203a-3p hsa-miR-205-5p hsa-miR-20a-3p hsa-miR-20a-5p hsa-miR-20b-5p hsa-miR-21-5p hsa-miR-212-5p hsa-miR-214-5p hsa-miR-215-5p hsa-miR-216a-3p hsa-miR-218-5p hsa-miR-219a-1-3p hsa-miR-22-3p hsa-miR-221-3p hsa-miR-222-3p hsa-miR-223-3p hsa-miR-223-5p hsa-miR-23a-3p hsa-miR-23b-3p hsa-miR-23c hsa-miR-24-3p hsa-miR-25-3p hsa-miR-2681-3p hsa-miR-26b-5p
hsa-miR-29b-3p hsa-miR-300 hsa-miR-301a-3p hsa-miR-301b-3p hsa-miR-302a-3p hsa-miR-302b-3p hsa-miR-302b-5p hsa-miR-302c-3p hsa-miR-302d-3p hsa-miR-302d-5p hsa-miR-302e hsa-miR-302f hsa-miR-3074-5p hsa-miR-30a-5p hsa-miR-30b-3p hsa-miR-30b-5p hsa-miR-30c-1-3p hsa-miR-30c-2-3p hsa-miR-30c-5p hsa-miR-30d-5p hsa-miR-30e-5p hsa-miR-3117-5p hsa-miR-3119 hsa-miR-3123 hsa-miR-3133
hsa-miR-3135b hsa-miR-3140-3p hsa-miR-3149 hsa-miR-3152-3p hsa-miR-3160-3p hsa-miR-3174 hsa-miR-3177-5p hsa-miR-3190-5p hsa-miR-3192-5p hsa-miR-32-5p hsa-miR-320a-3p hsa-miR-320e hsa-miR-324-3p hsa-miR-328-3p hsa-miR-329-3p hsa-miR-331-3p hsa-miR-335-5p hsa-miR-33a-5p hsa-miR-33b-3p hsa-miR-342-5p hsa-miR-34a-5p hsa-miR-34c-3p hsa-miR-3609 hsa-miR-3613-3p hsa-miR-362-3p
hsa-miR-3620-3p hsa-miR-3622a-3p hsa-miR-3622b-3p hsa-miR-363-3p hsa-miR-3646 hsa-miR-3650 hsa-miR-3652 hsa-miR-3662 hsa-miR-3666 hsa-miR-3667-5p hsa-miR-367-3p hsa-miR-3672 hsa-miR-3675-3p hsa-miR-3677-5p hsa-miR-3679-5p hsa-miR-3680-3p hsa-miR-3681-3p hsa-miR-3682-3p hsa-miR-3685 hsa-miR-3689a-3p hsa-miR-3689b-3p hsa-miR-3689c hsa-miR-3689d hsa-miR-371a-5p hsa-miR-371b-3p
hsa-miR-371b-5p hsa-miR-372-3p hsa-miR-372-5p hsa-miR-373-3p hsa-miR-373-5p hsa-miR-374a-3p hsa-miR-374a-5p hsa-miR-374c-3p hsa-miR-377-5p hsa-miR-378a-3p hsa-miR-378a-5p hsa-miR-381-3p hsa-miR-383-5p hsa-miR-384 hsa-miR-3919 hsa-miR-3924 hsa-miR-3925-3p hsa-miR-3926 hsa-miR-3928-5p hsa-miR-3929 hsa-miR-3934-5p hsa-miR-3941 hsa-miR-3978 hsa-miR-421 hsa-miR-424-5p
hsa-miR-4252 hsa-miR-4267 hsa-miR-4269 hsa-miR-4275 hsa-miR-4279 hsa-miR-4284 hsa-miR-4294 hsa-miR-4295 hsa-miR-4307 hsa-miR-4319 hsa-miR-4321 hsa-miR-4324 hsa-miR-4325 hsa-miR-4326 hsa-miR-4328 hsa-miR-4424 hsa-miR-4430 hsa-miR-4433b-3p hsa-miR-4436a hsa-miR-4438 hsa-miR-4452 hsa-miR-4454 hsa-miR-4460 hsa-miR-4474-3p hsa-miR-4478
hsa-miR-4485-5p hsa-miR-4487 hsa-miR-449b-3p hsa-miR-4502 hsa-miR-4505 hsa-miR-4509 hsa-miR-450a-5p hsa-miR-450b-5p hsa-miR-4511 hsa-miR-4514 hsa-miR-452-3p hsa-miR-4523 hsa-miR-4524a-3p hsa-miR-4524a-5p hsa-miR-4524b-5p hsa-miR-4536-5p hsa-miR-4537 hsa-miR-454-3p hsa-miR-455-3p hsa-miR-4638-5p hsa-miR-4645-5p hsa-miR-4651 hsa-miR-4664-5p hsa-miR-4668-3p hsa-miR-4668-5p
hsa-miR-4673 hsa-miR-4676-5p hsa-miR-4679 hsa-miR-4682 hsa-miR-4684-5p hsa-miR-4691-5p hsa-miR-4692 hsa-miR-4695-5p hsa-miR-4697-3p hsa-miR-4699-3p hsa-miR-4699-5p hsa-miR-4701-3p hsa-miR-4707-3p hsa-miR-4710 hsa-miR-4712-5p hsa-miR-4722-3p hsa-miR-4724-5p hsa-miR-4726-3p hsa-miR-4727-3p hsa-miR-4728-5p hsa-miR-4729 hsa-miR-4731-5p hsa-miR-4732-3p hsa-miR-4733-3p hsa-miR-4735-5p
hsa-miR-4737 hsa-miR-4742-3p hsa-miR-4742-5p hsa-miR-4744 hsa-miR-4747-5p hsa-miR-4757-5p hsa-miR-4763-3p hsa-miR-4763-5p hsa-miR-4766-3p hsa-miR-4768-5p hsa-miR-4772-3p hsa-miR-4772-5p hsa-miR-4775 hsa-miR-4778-3p hsa-miR-4786-5p hsa-miR-4789-5p hsa-miR-4790-3p hsa-miR-4793-3p hsa-miR-4793-5p hsa-miR-4796-3p hsa-miR-4797-5p hsa-miR-4798-5p hsa-miR-483-3p hsa-miR-484 hsa-miR-485-5p
hsa-miR-490-3p hsa-miR-493-3p hsa-miR-493-5p hsa-miR-494-3p hsa-miR-496 hsa-miR-497-5p hsa-miR-498-5p hsa-miR-5000-3p hsa-miR-5008-5p hsa-miR-500a-3p hsa-miR-5011-5p hsa-miR-503-5p hsa-miR-504-3p hsa-miR-505-3p hsa-miR-507 hsa-miR-508-5p hsa-miR-5089-5p hsa-miR-511-3p hsa-miR-512-3p hsa-miR-513c-5p hsa-miR-514b-5p hsa-miR-515-3p hsa-miR-5193 hsa-miR-5196-3p hsa-miR-5196-5p
hsa-miR-519d-3p hsa-miR-519e-3p hsa-miR-520a-3p hsa-miR-520b-3p hsa-miR-520c-3p hsa-miR-520d-3p hsa-miR-520e-3p hsa-miR-520g-3p hsa-miR-520h hsa-miR-526b-3p hsa-miR-542-3p hsa-miR-544b hsa-miR-548a-3p hsa-miR-548a-5p hsa-miR-548ab hsa-miR-548ad-5p hsa-miR-548ae-3p hsa-miR-548ae-5p hsa-miR-548ah-3p hsa-miR-548ah-5p hsa-miR-548aj-3p hsa-miR-548ak hsa-miR-548am-3p hsa-miR-548am-5p hsa-miR-548ap-5p
hsa-miR-548aq-3p hsa-miR-548aq-5p hsa-miR-548ar-3p hsa-miR-548ar-5p hsa-miR-548as-5p hsa-miR-548au-5p hsa-miR-548av-3p hsa-miR-548ay-5p hsa-miR-548az-3p hsa-miR-548az-5p hsa-miR-548b-5p hsa-miR-548bb-5p hsa-miR-548c-3p hsa-miR-548c-5p hsa-miR-548d-5p hsa-miR-548e-3p hsa-miR-548f-3p hsa-miR-548h-5p hsa-miR-548i hsa-miR-548j-3p hsa-miR-548j-5p hsa-miR-548l hsa-miR-548n hsa-miR-548o-5p hsa-miR-548p
hsa-miR-548s hsa-miR-548t-5p hsa-miR-548u hsa-miR-548w hsa-miR-548x-3p hsa-miR-548y hsa-miR-550a-3-5p hsa-miR-550a-5p hsa-miR-552-3p hsa-miR-557 hsa-miR-5571-3p hsa-miR-558 hsa-miR-5580-3p hsa-miR-5583-3p hsa-miR-5587-5p hsa-miR-5589-5p hsa-miR-559 hsa-miR-564 hsa-miR-567 hsa-miR-5690 hsa-miR-5692a hsa-miR-5696 hsa-miR-571 hsa-miR-575 hsa-miR-5787
hsa-miR-579-3p hsa-miR-582-5p hsa-miR-590-3p hsa-miR-595 hsa-miR-603 hsa-miR-606 hsa-miR-6072 hsa-miR-6073 hsa-miR-608 hsa-miR-6083 hsa-miR-6086 hsa-miR-6131 hsa-miR-615-3p hsa-miR-616-5p hsa-miR-618 hsa-miR-619-5p hsa-miR-642a-3p hsa-miR-642b-3p hsa-miR-646 hsa-miR-648 hsa-miR-6499-3p hsa-miR-6502-5p hsa-miR-6506-5p hsa-miR-6507-5p hsa-miR-6512-3p
hsa-miR-6514-3p hsa-miR-6515-3p hsa-miR-6516-5p hsa-miR-652-3p hsa-miR-653-3p hsa-miR-660-3p hsa-miR-661 hsa-miR-664a-3p hsa-miR-664b-3p hsa-miR-665 hsa-miR-670-3p hsa-miR-6715b-5p hsa-miR-6720-5p hsa-miR-6722-3p hsa-miR-6727-3p hsa-miR-6730-3p hsa-miR-6736-5p hsa-miR-6737-5p hsa-miR-6740-5p hsa-miR-6741-3p hsa-miR-6742-3p hsa-miR-6742-5p hsa-miR-6744-3p hsa-miR-6746-5p hsa-miR-6747-3p
hsa-miR-6747-5p hsa-miR-6748-5p hsa-miR-6749-3p hsa-miR-6753-5p hsa-miR-6764-5p hsa-miR-6767-3p hsa-miR-6768-5p hsa-miR-6769a-5p hsa-miR-6769b-5p hsa-miR-6771-3p hsa-miR-6771-5p hsa-miR-6776-5p hsa-miR-6778-3p hsa-miR-6779-5p hsa-miR-6780a-5p hsa-miR-6785-5p hsa-miR-6788-5p hsa-miR-6790-3p hsa-miR-6791-3p hsa-miR-6792-3p hsa-miR-6798-5p hsa-miR-6799-5p hsa-miR-6806-3p hsa-miR-6807-5p hsa-miR-6808-5p
hsa-miR-6809-3p hsa-miR-6809-5p hsa-miR-6811-3p hsa-miR-6812-5p hsa-miR-6813-3p hsa-miR-6819-3p hsa-miR-6819-5p hsa-miR-6821-3p hsa-miR-6829-3p hsa-miR-6833-3p hsa-miR-6838-5p hsa-miR-6840-3p hsa-miR-6842-3p hsa-miR-6847-3p hsa-miR-6849-3p hsa-miR-6851-5p hsa-miR-6858-3p hsa-miR-6864-3p hsa-miR-6865-3p hsa-miR-6868-3p hsa-miR-6869-5p hsa-miR-6870-3p hsa-miR-6871-5p hsa-miR-6872-3p hsa-miR-6877-3p
hsa-miR-6878-3p hsa-miR-6881-3p hsa-miR-6883-5p hsa-miR-6884-5p hsa-miR-6890-3p hsa-miR-6891-3p hsa-miR-6893-5p hsa-miR-6894-3p hsa-miR-7-1-3p hsa-miR-7-2-3p hsa-miR-7-5p hsa-miR-7106-5p hsa-miR-7151-3p hsa-miR-7161-5p hsa-miR-759 hsa-miR-764 hsa-miR-766-3p hsa-miR-767-5p hsa-miR-769-5p hsa-miR-770-5p hsa-miR-7703 hsa-miR-7847-3p hsa-miR-7851-3p hsa-miR-7854-3p hsa-miR-7855-5p
hsa-miR-7975 hsa-miR-7977 hsa-miR-8070 hsa-miR-8084 hsa-miR-8088 hsa-miR-8485 hsa-miR-874-5p hsa-miR-877-3p hsa-miR-877-5p hsa-miR-887-5p hsa-miR-890 hsa-miR-891a-3p hsa-miR-891b hsa-miR-921 hsa-miR-92a-1-5p hsa-miR-92a-2-5p hsa-miR-92a-3p hsa-miR-92b-3p hsa-miR-93-3p hsa-miR-93-5p hsa-miR-935 hsa-miR-940 hsa-miR-96-3p hsa-miR-96-5p hsa-miR-98-3p
hsa-miR-99a-5p hsa-miR-99b-5p
